TBX3 (Homo sapiens): relations recorded in curated interaction databases

TBX3 interacts with AFG3L2 (BioGRID) [PMID 33961781]; ANXA5 (IntAct/BioGRID) [PMID 34591612]; AR (BioGRID) [PMID 35785414]; ATF2 (BIND) [PMID 15546613]; ATP5F1B (BioGRID) [PMID 27684187]; BCL6 (BIND) [PMID 15531890]; CA8 (IntAct/BioGRID) [PMID 25416956]; CALM1 (BioGRID) [PMID 27684187]; CALM2 (BioGRID) [PMID 27684187]; CALM3 (BioGRID) [PMID 27684187]; CDCA5 (IntAct/BioGRID) [PMID 26496610]; CDK8 (IntAct/BioGRID) [PMID 26496610]; CREBBP (BIND) [PMID 15616580]; CSF3 (IntAct/BioGRID) [PMID 32296183]; CTNNB1 (BioGRID) [PMID 27684187]; DCP1A (IntAct/BioGRID) [PMID 26496610]; DHX9 (BioGRID) [PMID 27684187]; DNAJC11 (IntAct/BioGRID) [PMID 26496610]; E2F1 (BIND) [PMID 11799066, 11799067]; E2F4 (BIND) [PMID 11799066, 11799067, 15525513, 15782160]; EIF4A3 (BioGRID) [PMID 27684187]; ELAVL1 (BioGRID) [PMID 19322201]; ELP3 (BIND) [PMID 15616580]; EMD (BioGRID) [PMID 27684187]; EWSR1 (BioGRID) [PMID 27684187].
TBX3 interacts with FOXO3 (BIND) [PMID 15084260]; GUSBP5 (BioGRID) [PMID 33961781]; H3-3A (BIND) [PMID 15616580]; H3-3B (BIND) [PMID 15616580]; H3-4 (BIND) [PMID 16025112]; H4C1 (BIND/BioGRID) [PMID 15616580, 30804502]; H4C11 (BIND/BioGRID) [PMID 15616580, 30804502]; H4C12 (BIND/BioGRID) [PMID 15616580, 30804502]; H4C13 (BIND/BioGRID) [PMID 15616580, 30804502]; H4C14 (BIND/BioGRID) [PMID 15616580, 30804502]; H4C15 (BIND/BioGRID) [PMID 15616580, 30804502]; H4C16 (BIND/BioGRID) [PMID 15616580, 30804502]; H4C2 (BIND/BioGRID) [PMID 15616580, 30804502]; H4C3 (BIND/BioGRID) [PMID 15616580, 30804502]; H4C4 (BIND/BioGRID) [PMID 15616580, 30804502]; H4C5 (BIND/BioGRID) [PMID 15616580, 30804502]; H4C6 (BIND/BioGRID) [PMID 15616580, 30804502]; H4C8 (BIND/BioGRID) [PMID 15616580, 30804502]; H4C9 (BIND/BioGRID) [PMID 15616580, 30804502]; HDAC1 (BioGRID) [PMID 18245468]; HDAC2 (BioGRID) [PMID 18245468]; HDAC3 (BioGRID) [PMID 18245468]; HDAC4 (BioGRID) [PMID 27684187]; HDAC5 (BioGRID) [PMID 18245468]; HNRNPK (BioGRID) [PMID 27684187].
TBX3 interacts with HNRNPLL (IntAct/BioGRID) [PMID 28514442, 33961781]; HSPA1A (BioGRID) [PMID 27684187]; HSPA1B (BioGRID) [PMID 27684187]; HSPA7 (BioGRID) [PMID 27684187]; HSPA8 (BioGRID) [PMID 27684187]; JUN (BIND) [PMID 15546613]; KIF21A (IntAct/BioGRID) [PMID 26496610]; KIF21B (IntAct/BioGRID) [PMID 26496610]; KMT2A (BIND) [PMID 15960974]; LMNA (BioGRID) [PMID 27684187]; MAPK3 (IntAct/BioGRID) [PMID 26496610]; MKRN2 (BioGRID) [PMID 32460013]; MYC (BIND) [PMID 12857727]; MYL6 (BioGRID) [PMID 27684187]; NCOR1 (BIND) [PMID 15531890]; NCOR2 (BIND) [PMID 15531890]; NONO (BioGRID) [PMID 31815296]; NUFIP2 (BioGRID) [PMID 27684187]; PABPC4 (BioGRID) [PMID 27684187]; PDIA3 (BioGRID) [PMID 27684187]; PFDN5 (IntAct/BioGRID) [PMID 32296183]; PITX1 (BIND) [PMID 15960973]; PLEKHF2 (BioGRID) [PMID 21516116]; PML (BioGRID) [PMID 22002537, 34795231]; PRR20A (BioGRID) [PMID 32296183].
TBX3 interacts with PRR20B (BioGRID) [PMID 32296183]; PRR20C (BioGRID) [PMID 32296183]; PRR20D (IntAct/BioGRID) [PMID 32296183]; PRR20E (BioGRID) [PMID 32296183]; RBL2 (BIND) [PMID 15525513]; RBMX (BioGRID) [PMID 27684187]; RPS27A (BioGRID) [PMID 27684187]; SIRPA (BioGRID) [PMID 19299420]; SLC25A3 (BioGRID) [PMID 27684187]; SMAD3 (IntAct/BioGRID) [PMID 26496610]; SMARCA4 (BIND) [PMID 15616580]; SMARCA5 (BIND) [PMID 15616580]; SOX2 (IntAct/BioGRID) [PMID 23667531]; SP1 (BIND) [PMID 15550242]; SP100 (BioGRID) [PMID 31753913]; SSRP1 (BIND) [PMID 15616580]; STAT5A (BIND) [PMID 15735688]; SVIL (BioGRID) [PMID 27684187]; TLE3 (BioGRID) [PMID 37689310]; TLE5 (IntAct/BioGRID) [PMID 25416956]; TMPO (BioGRID) [PMID 27684187]; TOLLIP (IntAct/BioGRID) [PMID 20936779]; TP53 (BIND) [PMID 15735750, 15897882, 16009130]; UFSP1 (IntAct/BioGRID) [PMID 32296183]; USP10 (BioGRID) [PMID 27684187].
TBX3 interacts with USP7 (BioGRID) [PMID 32966862]; XRCC5 (BioGRID) [PMID 27684187]; XRCC6 (BioGRID) [PMID 27684187]; ZNF34 (BioGRID) [PMID 32296183].